# gamma-glutamylcysteine synthetase deficiency

Organism: Homo sapiens
Source: GenCC gene-disease validity submissions

Genes (1):
- GCLC (glutamate-cysteine ligase catalytic subunit): moderate (autosomal recessive, Ambry Genetics); strong (autosomal recessive, Labcorp Genetics (formerly Invitae)) PMID:10515893 PMID:10733484; supportive (autosomal recessive, Orphanet) PMID:10515893 PMID:18024385; strong (autosomal recessive, PanelApp Australia) PMID:10515893 PMID:10733484

Identifier: MONDO:0009259
